Organism: Rattus norvegicus
Source: miEAA, GO Annotations indirect mature

microRNAs (1):
- rno-miR-1-3p

microRNA set: NADP binding (GO:0050661)
